Relations of Homo sapiens MAU2 in curated interaction databases, through Pathway Commons

MAU2 interacts with ACTL6A (BioGRID) [PMID 31010829]; ADAR (BioGRID) [PMID 31010829]; AKAP8 (BioGRID) [PMID 31010829]; ANAPC1 (BioGRID) [PMID 31010829]; ANXA2 (BioGRID) [PMID 31010829]; APEX1 (BioGRID) [PMID 28986522]; ARFGAP1 (IntAct/BioGRID) [PMID 28514442, 33961781]; ATXN7L1 (BioGRID) [PMID 33961781]; BCHE (BioGRID) [PMID 33961781]; BICRA (BioGRID) [PMID 31010829]; BRCA1 (IntAct/BioGRID) [PMID 29656893]; BRD4 (BioGRID) [PMID 30554943, 32416067]; CAMSAP3 (BioGRID) [PMID 31010829]; CBX1 (IntAct/BioGRID) [PMID 26496610, 35271311]; CBX3 (BioGRID) [PMID 31010829]; CBX5 (IntAct/BioGRID) [PMID 20562864, 26496610]; CDK19 (BioGRID) [PMID 31010829]; CEP70 (BioGRID) [PMID 31010829]; CFAP298 (IntAct/BioGRID) [PMID 26496610]; CIT (BioGRID) [PMID 31586073]; CKAP5 (BioGRID) [PMID 31010829]; CLTC (IntAct/BioGRID) [PMID 35044719]; DCAF7 (BioGRID) [PMID 31010829]; DDX17 (BioGRID) [PMID 31010829]; DDX5 (BioGRID) [PMID 31010829].
MAU2 interacts with DNAJC7 (IntAct/BioGRID) [PMID 26496610]; EEF1A1 (BioGRID) [PMID 31010829]; FABP5 (BioGRID) [PMID 31010829]; FAXC (BioGRID) [PMID 33961781]; FLNA (BioGRID) [PMID 31010829]; FUBP3 (BioGRID) [PMID 31010829]; GAPDH (BioGRID) [PMID 31010829]; GNAI2 (BioGRID) [PMID 31010829]; GPSM3 (BioGRID) [PMID 33961781]; H2BC21 (BioGRID) [PMID 35271311]; H4C1 (BioGRID) [PMID 30804502]; H4C11 (BioGRID) [PMID 30804502]; H4C12 (BioGRID) [PMID 30804502]; H4C13 (BioGRID) [PMID 30804502]; H4C14 (BioGRID) [PMID 30804502]; H4C15 (BioGRID) [PMID 30804502]; H4C16 (BioGRID) [PMID 30804502]; H4C2 (BioGRID) [PMID 30804502]; H4C3 (BioGRID) [PMID 30804502]; H4C4 (BioGRID) [PMID 30804502]; H4C5 (BioGRID) [PMID 30804502]; H4C6 (BioGRID) [PMID 30804502]; H4C8 (BioGRID) [PMID 30804502]; H4C9 (BioGRID) [PMID 30804502]; HDAC2 (BioGRID) [PMID 31010829].
MAU2 interacts with HNRNPA2B1 (BioGRID) [PMID 31010829]; HNRNPA3 (BioGRID) [PMID 31010829]; HNRNPC (BioGRID) [PMID 31010829]; HNRNPF (BioGRID) [PMID 31010829]; HNRNPH1 (BioGRID) [PMID 31010829]; HNRNPH2 (BioGRID) [PMID 31010829]; HNRNPK (BioGRID) [PMID 31010829]; HNRNPM (BioGRID) [PMID 31010829]; HNRNPU (BioGRID) [PMID 31010829]; HSP90AB1 (BioGRID) [PMID 31010829]; HSPA8 (BioGRID) [PMID 31010829]; INTS2 (BioGRID) [PMID 31010829]; JUND (BioGRID) [PMID 31010829]; KDM6B (BioGRID) [PMID 30224337, 31010829]; KHSRP (BioGRID) [PMID 31010829]; KPNA1 (BioGRID) [PMID 31010829, 33961781]; LMNA (BioGRID) [PMID 31010829]; MATR3 (BioGRID) [PMID 31010829]; MDN1 (BioGRID) [PMID 31010829]; MED12 (BioGRID) [PMID 31010829]; MED13 (BioGRID) [PMID 31010829]; MED13L (BioGRID) [PMID 31010829]; MGA (BioGRID) [PMID 31010829]; MKI67 (BioGRID) [PMID 31010829]; MLLT1 (BioGRID) [PMID 31010829].
MAU2 interacts with MOB3C (IntAct/BioGRID) [PMID 28514442, 33961781]; NCL (BioGRID) [PMID 31010829]; NFATC1 (BioGRID) [PMID 31010829]; NIPBL (IntAct/DIP/BioGRID) [PMID 16802858, 21934712, 26344197, 26496610, 28167679, 31010829]; NMB (BioGRID) [PMID 33961781]; NONO (BioGRID) [PMID 31010829]; NOTCH1 (IntAct/BioGRID) [PMID 23022380]; NUP107 (BioGRID) [PMID 31010829]; PALLD (BioGRID) [PMID 31010829]; PALM2AKAP2 (BioGRID) [PMID 31010829]; PCBP1 (BioGRID) [PMID 31010829]; PDCD11 (BioGRID) [PMID 31010829]; PKP3 (BioGRID) [PMID 31010829]; POF1B (BioGRID) [PMID 31010829]; POLDIP3 (BioGRID) [PMID 31010829]; POLR1C (BioGRID) [PMID 31010829]; PRKDC (BioGRID) [PMID 31010829]; PRKN (BioGRID) [PMID 35256949]; PRMT5 (BioGRID) [PMID 31010829]; PRPF19 (BioGRID) [PMID 31010829]; PRPF31 (BioGRID) [PMID 31010829]; PRPF40A (BioGRID) [PMID 31010829]; PRR12 (BioGRID) [PMID 31010829]; PTBP1 (BioGRID) [PMID 31010829]; RANBP2 (BioGRID) [PMID 31010829].
MAU2 interacts with RBM10 (BioGRID) [PMID 31010829]; RBM14 (BioGRID) [PMID 31010829]; RFC2 (BioGRID) [PMID 31010829]; RIF1 (BioGRID) [PMID 31010829]; RIGI (BioGRID) [PMID 32513696]; RPL11 (BioGRID) [PMID 31010829]; RPLP0 (BioGRID) [PMID 31010829]; RPN1 (BioGRID) [PMID 31010829]; RPSA (BioGRID) [PMID 31010829]; RUVBL1 (BioGRID) [PMID 31010829]; RUVBL2 (BioGRID) [PMID 31010829]; SART1 (BioGRID) [PMID 31010829]; SERPINB3 (BioGRID) [PMID 31010829]; SERPINB4 (BioGRID) [PMID 31010829]; SETX (BioGRID) [PMID 31010829]; SF1 (BioGRID) [PMID 31010829]; SF3B1 (BioGRID) [PMID 31010829]; SF3B3 (BioGRID) [PMID 31010829]; SFPQ (BioGRID) [PMID 31010829]; SLAIN2 (BioGRID) [PMID 31010829]; SMARCD1 (BioGRID) [PMID 31010829]; SMC1A (BioGRID) [PMID 31010829, 35271311]; SNRNP200 (BioGRID) [PMID 31010829]; SNW1 (BioGRID) [PMID 31010829]; SNX9 (BioGRID) [PMID 31010829].
MAU2 interacts with SRCAP (IntAct/BioGRID) [PMID 26496610]; SSRP1 (BioGRID) [PMID 35271311]; STAG2 (BioGRID) [PMID 31010829]; STK38 (BioGRID) [PMID 31010829]; SUPT6H (BioGRID) [PMID 31010829]; TET2 (BioGRID) [PMID 31010829]; TGM3 (BioGRID) [PMID 31010829]; THRAP3 (BioGRID) [PMID 31010829]; TONSL (BioGRID) [PMID 22939629]; TOP1 (BioGRID) [PMID 35271311]; TOP2B (BioGRID) [PMID 31010829]; TP53BP1 (IntAct/BioGRID) [PMID 29656893]; TUBA1B (BioGRID) [PMID 31010829]; TUBB3 (BioGRID) [PMID 31010829]; UBC (BioGRID) [PMID 31010829]; WAPL (BioGRID) [PMID 31010829]; WDR5 (BioGRID) [PMID 31010829]; WDR77 (BioGRID) [PMID 31010829]; ZDBF2 (BioGRID) [PMID 31010829]; ZNF608 (BioGRID) [PMID 31010829].
MAU2 is in a complex with NIPBL (IntAct) [PMID 14681455, 16802858, 22628566, 28914604].